positive regulation of locomotion involved in locomotory behavior
Homo sapiens, Gene Ontology annotations

Any process that increases the frequency, rate, or extent of the self-propelled movement of a cell or organism from one location to another in a behavioral context; the aspect of locomotory behavior having to do with movement.

Identifier: GO:0090326
Parent terms: is a positive regulation of locomotion; is a positive regulation of behavior; is a regulation of locomotion involved in locomotory behavior
Regulates: positively regulates locomotion involved in locomotory behavior
Aspect: biological process
Evidence codes: IEA electronic annotation

Genes annotated directly (2):
- GRIA1 (glutamate ionotropic receptor AMPA type subunit 1): involved in, IEA
- VPS35 (VPS35 retromer complex component): involved in, IEA
